Organism: Mus musculus
Source: Mouse Genome Informatics, Mammalian Phenotype annotations of single-gene genotypes

Genes whose perturbation gives this phenotype (8):
- Ccrl2 (C-C motif chemokine receptor-like 2): Ccrl2<tm1Ssoz>/Ccrl2<tm1Ssoz> PMID:20606167
- Cst7 (cystatin F (leukocystatin)): Cst7<tm1.2Arte>/Cst7<tm1.2Arte> PMID:27067058
- Fas (Fas cell surface death receptor): Fas<lpr-cg>/Fas<lpr-cg> PMID:2302830; Fas<tm1Osa>/Fas<tm1Osa> PMID:7581453
- Fcgr2b (Fc receptor, IgG, low affinity IIb): Fcgr2b<tm1Ttk>/Fcgr2b<tm1Ttk> PMID:10981970
- Il10 (interleukin 10): Il10<tm1.1Roer>/Il10<tm1.1Roer> PMID:15534372
- Ltc4s (leukotriene C4 synthase): Ltc4s<tm1Blam>/Ltc4s<tm1Blam> PMID:11319240
- Sell (selectin, lymphocyte): Sell<tm1Pest>/Sell<tm1Pest> PMID:9432977; Sell<tm1Pest>/Sell<tm1Pest> PMID:8976188; Sell<tm1Pest>/Sell<+> PMID:8976188
- Tax1bp1 (Tax1 (human T cell leukemia virus type I) binding protein 1): Tax1bp1<tm1Ktj>/Tax1bp1<tm1Ktj> PMID:18239685

Further genes annotated to more specific terms (162):
Adora2b, Ahr, Alox5, Alox5ap, Anxa5, Apoe, B4galt1, C1qtnf6, C3ar1, Ccl17, Ccl2, Ccl3, Ccl5, Ccr1, Ccr2, Ccr5, Ccr6, Ccr7, Cd207, Cd276, Cd28, Cd300lf, Cd40, Cd44, Cd74,
Cd81, Cd83, Cebpb, Cfh, Cish, Clec4d, Clec4e, Cpa3, Cxcl10, Cysltr1, Cysltr2, Cyth2, Dusp1, Dusp10, Ecm1, Eef1a2, Eif2ak2, Enpp3, Ephb6, Exph5, F11r, F2rl1, Fbn1, Fcer1a, Fcer1g,
Fcer2a, Fcgr1, Fcgr3, Flg, Foxp3, Fut7, Fyn, Gab2, Gadd45g, Gna11, Gpa33, Gpr34, H2-DMa, Hpgds, Icam1, Ido1, Ido2, Ifng, Ifngr2, Ighg1, Ighm, Ikzf3, Il12a, Il12b, Il13,
Il15, Il17a, Il1b, Il1r1, Il20, Il20rb, Il21r, Il25, Il27, Il3, Il34, Il4ra, Itgb2, Kit, Laptm5, Lbp, Lgals2, Lilrb4a, Lpar2, Lta4h, Ltb4r1, Ltb4r2, Mcemp1, Mfsd2b, Milr1,
Mir21a, Mme, Mmp19, Mmp3, Mmp9, Ms4a2, Mst1r, Naaa, Nlrp12, Nlrp3, Npy1r, Orai1, Ormdl3, Pgf, Pip5k1b, Pla2g2d, Pla2g3, Pla2g4a, Ppara, Ppia, Ptafr, Ptgdr, Ptgdr2, Ptgds, Ptger1,
Ptger3, Ptger4, Ptges, Ptges2, Ptprc, Pycard, Rab44, Rag2, Relb, Rgs13, Rgs3, Rhoh, Sbsn, Sele, Selp, Sema4a, Serpinb3a, Spp1, Sstr4, Stard7, Stim1, Stxbp2, Suv39h1, Tbxa2r, Tcrd,
Ticam1, Tnf, Tnfrsf1a, Tnfrsf4, Tnfsf4, Trip10, Trpm4, Trpm7, Tsc22d3, Tyrobp, Vamp8, Vipr2

Phenotype: abnormal hypersensitivity reaction
immune response that results in tissue injury
Identifier: MP:0002148
Synonyms: immune system: hypersensitivity; immunologically mediated tissue injury
Parent terms: is a abnormal immune system physiology
Child terms with annotated genes: abnormal type I hypersensitivity reaction (79); abnormal type II hypersensitivity reaction (2); abnormal type III hypersensitivity reaction (6); abnormal type IV hypersensitivity reaction (88)
